# SARS

Organism: Homo sapiens
Source: miEAA, miRTarBase mature

microRNAs (26):
hsa-miR-636, hsa-miR-1207-5p, hsa-miR-4790-3p, hsa-miR-6741-5p, hsa-miR-4697-5p, hsa-miR-1245b-3p, hsa-miR-4763-3p, hsa-miR-26a-5p, hsa-miR-1909-3p, hsa-miR-6846-5p, hsa-miR-4525, hsa-miR-4716-3p, hsa-miR-4506, hsa-miR-6722-3p, hsa-miR-4488, hsa-miR-30a-5p, hsa-miR-6721-5p, hsa-miR-16-5p, hsa-miR-486-3p, hsa-miR-1237-5p, hsa-miR-5187-5p, hsa-miR-6848-5p, hsa-miR-6798-5p, hsa-miR-5010-5p, hsa-miR-6794-5p,
hsa-miR-29a-3p
